Organism: Homo sapiens
Source: ChEA3 tissue library, urinary
Content: genes co-expressed with the factor in samples of this tissue

Co-expressed genes (300):
ZNF440, RP11-507K12.1, ATP8B1, ARFGEF3, IKZF2, FER1L4, SDR42E1, TRAK1, USP31, ZNF846, DHRS2, CCSER1, CRIPTOP5, SERINC5, SGPL1, ZNF561, ZNF321P, ST3GAL5, PGAP1, ZNF528, ZNF737, ACP6, ZNF552, RP11-22C11.1, DENND2D,
ARHGAP32, ACOXL, ADAM10, BTBD16, PPFIBP2, PTK6, OXR1, TMC7, RP11-22B10.3, TC2N, POLR2J2, SIDT1, AHR, BLCAP, SAMD12, FRY, SORL1, REL, CROT, PIK3C2B, TRERF1, KRTAP5-7, TANC2, POF1B, ZNF91,
FOXA1, RP11-255H23.2, GRHL2, FAM174B, RP1-95L4.2, JMJD7-PLA2G4B, ARID1B, CYP4F12, CYP4Z2P, NDUFS5P1, ENTPD3, DDI2, ZNF439, MAP3K5, ZNF626, IQANK1, RPL37P1, ZNF436, RP5-1049G16.4, SPG11, NPAS2, MAST4, CDC42EP3P1, NF1, TMEM63A,
DGKH, TP63, RP1-315G1.1, CMYA5, BNIP3P8, ZDHHC20, KRTAP5-9, RPS27P1, NIPAL2, ANKMY1, BRWD1P3, PPARG, VSIG2, LCOR, ARFGEF1, HECTD2, OMG, CYP19A1, RP11-420A21.1, AC006461.2, RP11-8L18.3, SLC38A2, CTNND1, ZNF320, TMEM154,
RNF213, PSMD10P1, ZNF799, GCNT4, SLC14A1, BNIP3P39, WDR74, SLC68A2P, ATF7IP2, HSD17B2, BRAF, SMG1, BNIP3P26, DDX18P5, IPO5P1, GTF2I, HAS3, NADSYN1, ADAD1P2, IRS1, SH3TC2, ZNF75BP, RP11-556O9.4, EHF, LYPD6B,
ERBB3, UGT1A13P, BCAS1, GAPDHP42, AGO4, INPP4A, ZNF808, ZNF586, TATDN2P2, AC091492.2, SPDYE16, RP11-712L6.8, BNIP3P24, AP000769.1, KARS1P1, ZNF562, IKBKB, RP11-332O19.2, CENPUP2, MAML3, MCTP2, CYB5R2, SMG1P1, DTX4, RP11-354B3.1,
CTD-2062A1.2, RP11-123C21.2, INPP4B, ACER2, SACK1F, RP11-386M24.5, MARK3P1, SLC23A2, ICA1, VPS13D, VIPR1, FSTL4, RP11-631M21.7, MYCL, NPEPPS, SMAD6, PTK2, BICDL2, PLA2G2F, APOL4, ZNF160, SCGB2B3P, RALGAPA2, RABGAP1L, SSH3,
CD46, ZNF600, GS1-165B14.2, LIMD1, LONP2, SPDYE8, NT5C2, APOL1, PADI3, TNFAIP2, RALGAPB, ELK4, RAPGEFL1, NFAT5, SPIDR, KMT2C, ACTR3C, AC006539.3, ANKRD50, CTD-2331H12.5, RP11-629O1.3, TMPRSS4, RP11-925D8.1, RP11-123C21.3, OSBPL2,
TET3, GSDMB, RP11-995C19.2, ZNF66, TET2, KRR1P1, VPS13B, ZNF486, SNX31, KB-1562D12.2, TP53INP1, FAM110C, COX6CP18, MAPK10, ZNF587B, ZNF217, IL20RA, BROX, GAREM1, B4GALNT2, ZNF33BP1, TTC6, EMP2, FNTA, ZNF443,
BMP3, GATA3, RP11-420B22.2, USP34, TIGD1, KLF5, ZMYM2, SZT2, SLITRK6, RNF128, TSHZ2, FGFR3, TMEM181, WASH5P, CAB39L, SPOCD1, KB-1562D12.3, BNIP3P16, ZNF823, INSYN2A, ADNP, SLX4IP, RP11-351O1.4, RP11-32A1.2, ZNF700,
SMG1P3, PARP4, ADGB, SPDYE10, CTD-2566J3.2, RP11-295K3.1, AP000350.6, TMEM184A, TYRO3P, VPS13C, TOX3, RAB15, BNIP3P10, HLA-DQA1, BNIP3P42, ATP2C2, RP11-798G7.4, ZFP62, RP11-295B17.6, SPINK1, FOXQ1, PIGZ, ARHGAP27, ACOX3, ZNF682,
LRBA, BNIP3P25, EDARADD, DUOXA1, MSI2, ZNF493, CYP4B1, ZNF252P, TAGLN2P1, CXADR, MARCKSL1P1, COX6CP14, RP11-180P8.4, RP11-274B21.1, ZMYND8, RWDD4P1, VWA8, HSPE1P11, RP11-349G13.3, ATOSA, SPATA31G1, VSIG10, TRAPPC9, ZNF33A, NPAP1

Transcription factor: TBX3 (T-box transcription factor 3)
